Organism: Mus musculus
Source: Gene Ontology annotations
Aspect: biological process
Evidence codes: IGI genetic interaction

Genes annotated directly (2):
- Bmpr1a (bone morphogenetic protein receptor, type 1A): acts upstream of or within, IGI with Fgfr1 PMID:16943278
- Fgfr1 (fibroblast growth factor receptor 1): acts upstream of or within, IGI with Bmpr1a PMID:16943278

GO term: regulation of lateral mesodermal cell fate specification
Any process that modulates the frequency, rate or extent of lateral mesoderm cell fate specification.
Identifier: GO:0048378
Synonyms: regulation of lateral plate mesodermal cell fate specification
Parent terms: is a regulation of mesodermal cell fate specification
Regulates: regulates lateral mesodermal cell fate specification
